Lepilemur ankaranensis: curated Gene Ontology annotations
Source: UniProt-GOA
Evidence codes: ISS sequence or structural similarity

mitochondrial inner membrane (cellular component, GO:0005743)
- MT-CYB (Cytochrome b): located in, ISS
